Organism: Homo sapiens
Source: Rat Genome Database disease ontology annotations
Evidence codes: IAGP association of genotype and phenotype

Genes annotated directly (1):
- WDPCP (WD repeat containing planar cell polarity effector): IAGP from ClinVar; IAGP from OMIM; IAGP from ClinVar PMID:16199547; 2 more

Disease: Bardet-Biedl syndrome 15
A Bardet-Biedl syndrome that has material basis in homozygous mutation in the WDPCP gene on chromosome 2p15.
Identifier: DOID:0110137
Synonyms: BBS15
Parent terms: is a Bardet-Biedl syndrome
